microRNA set: positive regulation of neurofibrillary tangle assembly (GO:1902998)
Species: Homo sapiens
Database: miEAA, GO Annotations indirect mature

microRNAs (68):
- hsa-miR-1228-5p
- hsa-miR-1237-5p
- hsa-miR-1275
- hsa-miR-1286
- hsa-miR-15a-5p
- hsa-miR-15b-5p
- hsa-miR-16-5p
- hsa-miR-17-5p
- hsa-miR-18a-3p
- hsa-miR-195-5p
- hsa-miR-21-5p
- hsa-miR-2467-3p
- hsa-miR-25-5p
- hsa-miR-2861
- hsa-miR-3116
- hsa-miR-3152-3p
- hsa-miR-3175
- hsa-miR-3191-5p
- hsa-miR-326
- hsa-miR-330-5p
- hsa-miR-3612
- hsa-miR-3659
- hsa-miR-3678-3p
- hsa-miR-424-5p
- hsa-miR-425-5p
- hsa-miR-4254
- hsa-miR-4259
- hsa-miR-4443
- hsa-miR-4486
- hsa-miR-4488
- hsa-miR-4505
- hsa-miR-4661-3p
- hsa-miR-4665-5p
- hsa-miR-4697-5p
- hsa-miR-4706
- hsa-miR-4722-5p
- hsa-miR-4731-5p
- hsa-miR-4749-5p
- hsa-miR-4781-5p
- hsa-miR-485-5p
- hsa-miR-497-5p
- hsa-miR-518c-5p
- hsa-miR-520a-5p
- hsa-miR-525-5p
- hsa-miR-5586-3p
- hsa-miR-571
- hsa-miR-5787
- hsa-miR-650
- hsa-miR-6731-5p
- hsa-miR-6751-5p
- hsa-miR-6764-3p
- hsa-miR-6777-5p
- hsa-miR-6803-5p
- hsa-miR-6817-3p
- hsa-miR-6824-3p
- hsa-miR-6838-5p
- hsa-miR-6846-5p
- hsa-miR-6848-5p
- hsa-miR-6873-3p
- hsa-miR-6884-5p
- hsa-miR-6889-5p
- hsa-miR-7109-5p
- hsa-miR-7110-3p
- hsa-miR-7855-5p
- hsa-miR-8085
- hsa-miR-873-5p
- hsa-miR-890
- hsa-miR-922
